Organism: Mus musculus
Source: miEAA, NPInter mature

microRNAs (27):
mmu-miR-802-5p, mmu-miR-24-3p, mmu-miR-500-3p, mmu-miR-7229-5p, mmu-miR-326-3p, mmu-miR-361-5p, mmu-miR-582-5p, mmu-miR-185-5p, mmu-miR-335-5p, mmu-miR-134-5p, mmu-miR-378a-3p, mmu-miR-409-3p, mmu-miR-98-5p, mmu-miR-382-5p, mmu-miR-155-5p, mmu-miR-153-3p, mmu-miR-3473a, mmu-miR-144-3p, mmu-miR-362-5p, mmu-miR-882, mmu-miR-411-3p, mmu-miR-143-3p, mmu-miR-490-3p, mmu-miR-758-3p, mmu-miR-302c-3p,
mmu-miR-433-3p, mmu-miR-330-5p

microRNA set: NONMMUG044550
